Organism: Homo sapiens
Source: Harmonizome dataset GeneRIF Biological Term Annotations
Set type: biological term
Association: gene-biological term associations from literature-supported statements describing functions of genes
Measurement: association by literature curation

Genes (615):
ABCB1, ABCB11, ABCG2, ABL1, ACAP1, ACAP2, ACE, ACE2, ACP5, ACVR1, ADAM10, ADAM12, ADAM17, ADAM19, ADAMTS13, ADAMTS9, ADD1, ADIPOQ, ADM, ADORA1, ADORA2A, ADORA2B, ADRA1A, AGTR1, AGTR2,
AHR, AICDA, AIFM1, AIM2, AKAP1, AKR1C3, AKT1, ALK, AOC3, AP2B1, APC, APOC1, APP, ARFGEF2, ARRB2, ASGR1, ATF5, ATM, ATP2C2, ATP6AP2, ATP6V0C, AVPR1B, BACE1, BAK1, BAX,
BCAM, BCL10, BCL11B, BCL2L1, BCL2L11, BDKRB1, BIRC2, BIRC3, BIRC5, BMP7, BPI, BRAF, BRCA1, BST2, BTRC, CA9, CARD11, CASP8, CAV1, CBL, CBLC, CCL2, CCL20, CCN2, CCN4,
CCND1, CCR1, CD200, CD2BP2, CD34, CD40, CD44, CD5, CD63, CD70, CD9, CDC37, CDH1, CDH5, CDK2, CDKN1A, CDKN1B, CDKN2A, CDX2, CEACAM1, CEBPA, CEBPB, CENPS, CETP, CFH,
CFLAR, CFTR, CHD4, CHRM3, CHUK, CIITA, CLEC1B, CNR1, CNR2, CNTF, COL1A2, CORO1A, CPB2, CREB1, CRHR1, CSF1, CSF2, CSF2RA, CSF3, CSNK1A1, CSNK2A1, CTNNB1, CTSE, CX3CL1, CXCL10,
CXCL12, CXCL8, CXCL9, CXCR1, CXCR2, CXCR3, CXCR4, CYP26A1, CYP27B1, CYP2A6, CYP2B6, CYP2C8, CYP2C9, CYP2D6, CYP3A4, CYTH3, DCAF1, DDB2, DEFB1, DEFB103B, DEFB4A, DEK, DLK1, DOK2, DPP4,
DPP7, DRD1, DRD5, DUSP10, DUSP6, DYRK1A, E2F1, ECE1, ECRG4, EGFR, EGR1, EIF2AK2, ELAVL1, ELK1, ENG, EPOR, ERAP1, ERBB2, ERBB3, ERBB4, ERCC1, ESR1, EZH2, EZR, F2RL1,
F3, FAS, FCGR2A, FCGR3A, FFAR2, FFAR3, FGB, FGFR1, FGFR2, FGFR3, FGG, FHL2, FLNA, FLT1, FLT3, FN1, FN3K, FN3KRP, FOLR1, FOS, FOXO1, FOXP1, FRK, FSHR, FYN,
GAB1, GGPS1, GGT1, GHSR, GLI2, GLRA1, GMNN, GNA11, GNAQ, GNAS, GNB2, GP1BA, GP6, GPR119, GPR183, GPR39, GPR61, GPR68, GRB2, GRK4, GRM5, GSK3A, GSTA1, GSTP1, GZMB,
H2AX, HAS2, HAVCR1, HCAR2, HCAR3, HCRTR1, HCRTR2, HDAC1, HDAC7, HGF, HIF1A, HLA-G, HMOX1, HNF4A, HNRNPA1, HNRNPL, HOXA10, HOXB4, HRH4, HSP90AA1, HSPA4, HSPB1, HSPBP1, HTATSF1, HTR2A,
HTR2B, HTR2C, HTR4, HTR7, ID1, ID2, ID4, IDS, IFI16, IFNA1, IFNB1, IFNG, IGF1, IGF1R, IGFBP2, IKBKB, IKBKE, IKZF1, IL10, IL11, IL15, IL17A, IL1A, IL1B, IL1RN,
IL2, IL21, IL2RA, IL2RG, IL32, IL4, IL4I1, IL5, IL6, IL6ST, IL7R, IL9, IL9R, INSRR, IRAK1, IRF1, IRS1, IRS2, ITGA2B, ITGAL, ITGAM, ITGB1, ITGB2, ITGB3, ITPR1,
JAG1, JAK1, JAK2, JUN, JUNB, JUND, KCMF1, KCNE3, KCNH2, KCNJ12, KCNJ5, KCNQ1, KCNQ2, KCNQ3, KDM1A, KDR, KEAP1, KHDRBS1, KIR2DL4, KIT, KITLG, KPNA1, KRAS, KTN1, LAIR1,
LAPTM4B, LATS2, LEPR, LGR5, LHCGR, LIF, LILRB2, LRRK2, LYN, MAL2, MALT1, MAP1LC3A, MAP3K14, MAP3K8, MAPK1, MAPK14, MAPK3, MAPK7, MAPK8, MARK2, MARK3, MAS1, MAZ, MC1R, MC2R,
MC4R, MCL1, MDK, MDM2, MECOM, MEP1B, MET, MFF, MICA, MIF, MIR146A, MIR146B, MIR200C, MIR637, MMP1, MMP9, MPIG6B, MPL, MSLN, MTNR1A, MTNR1B, MTOR, MUC1, MUC5AC, MYC,
MYH9, NCF4, NDUFA13, NEWENTRY, NF2, NFAT5, NFATC2, NFE2L2, NFKB1, NFKB2, NFKBIA, NFYA, NKX3-2, NOD2, NOG, NOL3, NOS1, NOS2, NOS3, NOTCH1, NOX1, NOX4, NOX5, NPM1, NPY1R,
NR0B1, NR1I2, NR1I3, NR3C1, NR3C2, NRG1, NRP1, NSD2, NTSR2, NUCB2, NXF1, OPRD1, OPRM1, ORAI1, P2RY1, PARK7, PARP1, PARP2, PAX4, PCDHGC3, PDCD1, PDGFB, PDGFRA, PDGFRB, PDLIM2,
PDPK1, PDX1, PEA15, PHOX2B, PIK3CA, PIK3CG, PIK3R1, PINK1, PINX1, PITX2, PLAU, PLAUR, PLCG1, PLEKHA3, PLEKHA8, PLK1, PMAIP1, POMC, POU5F1, PPARG, PPARGC1B, PPP1R9B, PREP, PRKACA, PRKAR2B,
PRKCB, PRKCD, PRKCQ, PRLR, PRTN3, PSEN1, PTCH1, PTEN, PTGER3, PTGES, PTGIR, PTGS2, PTH, PTH1R, PTHLH, PTPA, PTPN6, PTPRO, RACK1, RAD51C, RAD9A, RAN, RAP1A, RASSF5, RBL1,
RBMX, REL, RELA, REN, RET, RGS10, RGS18, RGS5, RHOA, RIOK1, RIPK1, RNU11, ROCK1, ROCK2, ROMO1, RPS6KA5, RPS6KB1, RUNX1, RUNX1T1, RUVBL2, RXFP1, S100A10, S100A4, SCNN1A, SDC1,
SERPINB9, SERPINE1, SF3A3, SFN, SFRP1, SGK1, SH2B3, SHH, SI, SIRT1, SKAP1, SLC11A2, SLC12A5, SLC1A3, SLC22A1, SLC22A6, SLC2A2, SLC39A1, SLC6A3, SLC6A4, SLC6A5, SLPI, SMAD7, SMARCA1, SMARCC1,
SMO, SMURF2, SNAP23, SNCA, SOCS1, SOCS3, SOCS5, SOD2, SON, SOX17, SOX7, SP1, SP3, SPINT2, SQSTM1, SRC, SREBF1, SRGN, SRPK1, SRSF1, SRSF7, SSTR3, STAT1, STAT2, STAT3,
STAT5A, STAT5B, STAT6, STIM1, STIM2, STK16, STK35, STRA13, SUMO1, SUV39H1, TBP, TBXA2R, TEAD4, TERF2IP, TERT, TGFB1, TGFBI, TGM2, THBS1, TLR3, TLR4, TNF, TNFAIP3, TNFRSF10A, TNFRSF10B,
TNFRSF11A, TNFRSF12A, TNFRSF1A, TNFRSF8, TNFSF10, TNFSF13B, TNFSF18, TOP1, TP53, TP53BP1, TP73, TRA, TRAF1, TRAF2, TRG-CCC1-1, TRPC3, TRPC6, TRPV4, TSG101, TSHR, TXN, UGT1A, UGT1A1, UGT2B7, UNG,
USF1, VAMP2, VAMP7, VAMP8, VCAM1, VDR, VEGFA, VWF, WASF2, WWP2, XIAP, XRCC1, YARS1, ZBTB16, ZFP36

Gene set: constitutive
